Organism: Homo sapiens
Source: Enrichr library Jensen COMPARTMENTS
Set type: proteins located in a subcellular compartment
Resource: http://compartments.jensenlab.org/

Genes (25):
- AMT (aminomethyltransferase)
- ATG7 (autophagy related 7)
- CCDC85B (coiled-coil domain containing 85B)
- CCL3 (C-C motif chemokine ligand 3)
- CCL5 (C-C motif chemokine ligand 5)
- CDK2 (cyclin dependent kinase 2)
- CXCL10 (C-X-C motif chemokine ligand 10)
- CXCL9 (C-X-C motif chemokine ligand 9)
- GABARAPL1 (GABA type A receptor associated protein like 1)
- GABARAPL2 (GABA type A receptor associated protein like 2)
- GRPEL1 (GrpE like 1, mitochondrial)
- PDHB (pyruvate dehydrogenase E1 subunit beta)
- PLEK (pleckstrin)
- PTCRA (pre T cell antigen receptor alpha)
- PTK2 (protein tyrosine kinase 2)
- PVR (PVR cell adhesion molecule)
- RIT1 (Ras like without CAAX 1)
- SERPINA4 (serpin family A member 4)
- SLC51A (solute carrier family 51 member A)
- TNFRSF1B (TNF receptor superfamily member 1B)
- TP53INP1 (tumor protein p53 inducible nuclear protein 1)
- TRAT1 (T cell receptor associated transmembrane adaptor 1)
- TUBB (tubulin beta class I)
- TUBB2A (tubulin beta 2A class IIa)
- ZC3HC1 (zinc finger C3HC-type containing 1)

Set: micropexophagy-specific membrane apparatus
